Organism: Candida albicans SC5314
Source: Gene Ontology annotations
Aspect: molecular function
Evidence codes: IBA biological aspect of ancestor; IEA electronic annotation

Genes annotated directly (4):
- CAALFM_C306970WA: enables, IEA; IBA
- SRP101: enables, IBA
- CAALFM_C502390CA (uncharacterized protein): enables, IBA
- CAALFM_CR10810CA (uncharacterized protein): enables, IBA

GO term: signal recognition particle binding
Binding to a signal recognition particle.
Identifier: GO:0005047
Parent terms: is a ribonucleoprotein complex binding
